Gene set: Laminin N
Species: Homo sapiens
Database: Enrichr library Pfam InterPro Domains
Set type: genes whose proteins contain a domain or belong to a family
Resource: ftp://ftp.ebi.ac.uk/pub/databases/interpro/

Genes (14):
- IPR008211
- LAMA1 (laminin subunit alpha 1)
- LAMA2 (laminin subunit alpha 2)
- LAMB1 (laminin subunit beta 1)
- LAMB2 (laminin subunit beta 2)
- LAMB3 (laminin subunit beta 3)
- LAMB4 (laminin subunit beta 4)
- LAMC3 (laminin subunit gamma 3)
- NTN1 (netrin 1)
- NTN3 (netrin 3)
- NTN4 (netrin 4)
- NTNG1 (netrin G1)
- NTNG2 (netrin G2)
- USH2A (usherin)
